Organism: Homo sapiens
Source: Enrichr library Rummagene transcription factors
Set type: gene sets mined from supplementary tables of open-access papers
Resource: https://rummagene.com/

Genes (174):
ABCC5, ACE, ADAM7, ADAMTSL1, ADCY7, ADGRB1, ADGRB2, ADH1A, ADH1B, ADH1C, AGBL1, AGR3, AKAP6, ALOX12B, AMPH, APOH, ARHGAP26, ARMCX4, ASIC1, ASPHD2, ATP11C, AZGP1, B3GNT6, BCHE, BCORL1,
CD109, CD200, CEACAM1, CEACAM5, CEACAM6, CEACAM7, CEMIP, CFAP251, CNTFR, CPM, CXCL11, DBI, DDN, DHRS2, DNAI4, DOC2A, DSC1, EBP, EHHADH, EPHB6, ETV4, F5, FABP5, FABP5P3, FAM107A,
FCGBP, FDFT1, FKBP1B, GASK1A, GCNT3, GCOM1, GDF15, GLS2, GPC6, GPR162, GRIA2, GRIP2, GUCA2A, H1-2, H2AC4, H2AC8, H2BC11, HDAC9, HEG1, HES1, IGSF23, IL20RA, KCNAB2, KCNB1, KCNK15,
KDELR3, LMTK1, LRRC36, LRRN2, LYZ, MAP2, MICAL1, MYO7A, MYZAP, NAV1, NOS1, NOSTRIN, NRCAM, NUDT6, NUTM2A, NUTM2B, NUTM2D, NUTM2E, NUTM2F, NUTM2G, OBSCN, OCLN, ODAM, OGDHL, P2RY1,
P4HA2, PANX2, PCDH19, PDGFRB, PDZD7, PEG10, PHGR1, PLCXD3, PLEKHH2, POLR2M, PSG1, PSG3, PSG4, PSG6, PSG7, PSG8, PSG9, RGMA, RHAG, RHBDL1, ROBO1, RUNX1, SDK2, SDR9C7, SERPIND1,
SH3RF2, SIRPA, SLA2, SLC1A1, SLC27A6, SLC30A2, SLPI, SNED1, SPARC, SPHK1, SPINK8, SPRED3, SSTR5, STUM, SUPT3H, SYT1, SYT9, TAFA2, TCAF2, TCAF2C, TESC, TGM4, THSD4, TLCD3B, TLR5,
TMPRSS11F, TMTC1, TNFAIP8, TOX, TRERF1, TRIM63, TUBB4A, UBA7, UGT2B10, UGT2B11, UGT2B15, UGT2B17, UGT2B28, UGT2B4, UGT2B7, ULBP1, ULBP2, ULBP3, UNC80, VWA5B1, WNT16, WNT5A, WNT8B, ZMAT1

Gene set: PMC9942993-pone.0281645.s002.xlsx-non-AR As All As gained-ENSEMBL AR
Study: PMC9942993
